GO term: negative regulation of meiotic cell cycle
Species: Rattus norvegicus
Database: Gene Ontology annotations
Description: Any process that stops, prevents or reduces the rate or extent of progression through the meiotic cell cycle.
Identifier: GO:0051447
Synonyms: down regulation of progression through meiotic cell cycle; down-regulation of progression through meiotic cell cycle; downregulation of progression through meiotic cell cycle; negative regulation of meiotic cell cycle progression; negative regulation of progression through meiotic cell cycle
Parent terms: is a negative regulation of cell cycle; is a regulation of meiotic cell cycle; is a negative regulation of reproductive process
Regulates: negatively regulates meiotic cell cycle
Child terms with annotated genes: negative regulation of meiotic nuclear division (12); negative regulation of meiotic cell cycle phase transition (7); negative regulation of meiotic cell cycle process involved in oocyte maturation (7)
Aspect: biological process
Evidence codes: IDA direct assay; IEA electronic annotation; ISO sequence orthology; ISS sequence or structural similarity

Genes annotated directly (5):
- Dusp1 (dual specificity phosphatase 1): involved in, ISS
- Nppc (natriuretic peptide C): acts upstream of or within, ISO
- Npr2 (natriuretic peptide receptor 2): acts upstream of or within, ISO
- Prkaca (protein kinase cAMP-activated catalytic subunit alpha): involved in, IDA PMID:16816331; IEA
- Prkacb (protein kinase cAMP-activated catalytic subunit beta): involved in, IDA PMID:16816331; IEA

Further genes annotated to more specific terms (25):
- Rps6ka2 (ribosomal protein S6 kinase A2)
- Nanos2 (nanos C2HC-type zinc finger 2)
- Ttk (Ttk protein kinase)
- Stk35 (serine/threonine kinase 35)
- Fbxo43 (F-box protein 43)
- Pkmyt1 (protein kinase, membrane associated tyrosine/threonine 1)
- Wee2 (WEE2 oocyte meiosis inhibiting kinase)
- Dmrt1 (doublesex and mab-3 related transcription factor 1)
- Prkar1a (protein kinase cAMP-dependent type I regulatory subunit alpha)
- Gpr3 (G protein-coupled receptor 3)
- Fbxo5 (F-box protein 5)
- Fzr1 (fizzy and cell division cycle 20 related 1)
- Pdik1l (PDLIM1 interacting kinase 1 like)
- Grb14 (growth factor receptor bound protein 14)
- Hormad1 (HORMA domain containing 1)
- Hormad2 (HORMA domain containing 2)
- Trip13 (thyroid hormone receptor interactor 13)
- Ovol1 (ovo like transcriptional repressor 1)
- Ccnb1 (cyclin B1)
- Lif (LIF, interleukin 6 family cytokine)
- Rad1 (RAD1 checkpoint DNA exonuclease)
- Ccnb2 (cyclin B2)
- Mos (MOS proto-oncogene, serine/threonine kinase)
- Chfr (checkpoint with forkhead and ring finger domains)
- Osm (oncostatin M)
